Organism: Rattus norvegicus
Source: Rat Genome Database disease ontology annotations
Evidence codes: ISO sequence orthology

Genes annotated directly (1):
- Map3k7 (mitogen activated protein kinase kinase kinase 7): ISO PMID:34584221

Disease: benign hypertensive renal disease
Identifier: DOID:11520
Synonyms: hypertensive renal disease, benign, without mention of renal failure
Parent terms: is a renal hypertension
